Organism: Nakaseomyces glabratus CBS 138
Source: Gene Ontology annotations
Aspect: biological process
Evidence codes: IEA electronic annotation

Genes annotated directly (2):
- KAR2 (Hsp70 family ATPase KAR2): acts upstream of or within, IEA
- IRE1 (bifunctional endoribonuclease/protein kinase IRE1): acts upstream of or within, IEA

GO term: IRE1-mediated unfolded protein response
The series of molecular signals mediated by the endoplasmic reticulum stress sensor IRE1 (Inositol-requiring transmembrane kinase/endonuclease). Begins with activation of IRE1 in response to endoplasmic reticulum (ER) stress, and ends with regulation of a downstream cellular process, e.g. transcription. One target of activated IRE1 is the transcription factor HAC1 in yeast, or XBP1 in mammals; IRE1 cleaves an intron of a mRNA coding for HAC1/XBP1 to generate an activated HAC1/XBP1 transcription factor, which controls the up regulation of UPR-related genes. At least in mammals, IRE1 can also signal through additional intracellular pathways including JNK and NF-kappaB.
Identifier: GO:0036498
Synonyms: endoplasmic reticulum unfolded protein response; IRE1 signaling; IRE1 branch of UPR; UPR signaling by IRE1 stress sensor
Parent terms: is a endoplasmic reticulum unfolded protein response
